hepatitis B
Homo sapiens, Harmonizome dataset GAD Gene-Disease Associations

Association: gene-disease associations curated from genetic association studies
Measurement: genetic association by data aggregation from genome-wide association and other genetic association studies

Genes (53):
- ADAR (adenosine deaminase RNA specific)
- EIF2S1 (eukaryotic translation initiation factor 2 subunit alpha)
- VDR (vitamin D receptor)
- IL1R1 (interleukin 1 receptor type 1)
- HLA-C (major histocompatibility complex, class I, C)
- MMP9 (matrix metallopeptidase 9)
- HLA-DQA1 (major histocompatibility complex, class II, DQ alpha 1)
- GBP2 (guanylate binding protein 2)
- HLA-DQB1 (major histocompatibility complex, class II, DQ beta 1)
- MTRR (5-methyltetrahydrofolate-homocysteine methyltransferase reductase)
- CCL5 (C-C motif chemokine ligand 5)
- MBL2 (mannose binding lectin 2)
- IL12B (interleukin 12B)
- CIITA (class II major histocompatibility complex transactivator)
- CD44 (CD44 molecule (IN blood group))
- MBP (myelin basic protein)
- GPR78 (G protein-coupled receptor 78)
- IL10 (interleukin 10)
- PSMB8 (proteasome 20S subunit beta 8)
- JAK1 (Janus kinase 1)
- CD40 (CD40 molecule)
- LTA (lymphotoxin alpha)
- EIF2AK2 (eukaryotic translation initiation factor 2 alpha kinase 2)
- CCR5 (C-C motif chemokine receptor 5)
- IL4R (interleukin 4 receptor)
- OAS3 (2'-5'-oligoadenylate synthetase 3)
- MX1 (MX dynamin like GTPase 1)
- IFNG (interferon gamma)
- HLA-DPB1 (major histocompatibility complex, class II, DP beta 1)
- HLA-DRB1 (major histocompatibility complex, class II, DR beta 1)
- IL18 (interleukin 18)
- HLA-A (major histocompatibility complex, class I, A)
- CDC42 (cell division cycle 42)
- PSMB9 (proteasome 20S subunit beta 9)
- IL19 (interleukin 19)
- GRIN2A (glutamate ionotropic receptor NMDA type subunit 2A)
- OAS1 (2'-5'-oligoadenylate synthetase 1)
- HLA-B (major histocompatibility complex, class I, B)
- APOE (apolipoprotein E)
- TBX21 (T-box transcription factor 21)
- CD58 (CD58 molecule)
- IL6 (interleukin 6)
- MMP3 (matrix metallopeptidase 3)
- TNF (tumor necrosis factor)
- IL10RA (interleukin 10 receptor subunit alpha)
- STAT1 (signal transducer and activator of transcription 1)
- IFNAR1 (interferon alpha and beta receptor subunit 1)
- ELF2 (E74 like ETS transcription factor 2)
- MTHFR (methylenetetrahydrofolate reductase)
- IL4 (interleukin 4)
- CXCL12 (C-X-C motif chemokine ligand 12)
- OAS2 (2'-5'-oligoadenylate synthetase 2)
- IL2 (interleukin 2)
